Lymphedema
Homo sapiens, Harmonizome dataset ClinVar Gene-Phenotype Associations 2025

Link: https://www.ncbi.nlm.nih.gov/medgen/C0950123
Set type: phenotype
Association: gene-phenotype associations by crowd-sourced curation
Measurement: genetic association by literature curation

Genes (8):
VEGFC EPHB4 SLTM COL4A6 SPTAN1 DCHS1 FAT4 NHS
